Organism: Homo sapiens
Source: Harmonizome dataset GeneRIF Biological Term Annotations
Set type: biological term
Association: gene-biological term associations from literature-supported statements describing functions of genes
Measurement: association by literature curation

Genes (2):
RUNX1T1, RUNX1

Set: ms4a3
membrane-spanning 4-domains, subfamily A, member 3 (hematopoietic cell-specific). This gene encodes a member of the membrane-spanning 4A gene family. Members of this protein family are characterized by common structural features and similar intron/exon splice boundaries and display unique expression patterns among hematopoietic cells and nonlymphoid tissues. This family member likely plays a role in signal transduction and may function as a subunit associated with receptor complexes. The gene encoding this protein is localized to 11q12, among a cluster of related family members. Alternative splicing may result in multiple transcript variants; however, not all variants have been fully described. [provided by RefSeq, Jul 2008] (NCBI Entrez Gene Database, 932)
